Organism: Homo sapiens
Source: miEAA, KEGG mature

microRNAs (211):
hsa-miR-6777-3p, hsa-miR-5189-5p, hsa-miR-4716-5p, hsa-miR-3175, hsa-miR-6817-3p, hsa-miR-4719, hsa-miR-1296-5p, hsa-miR-1273h-5p, hsa-miR-5585-5p, hsa-miR-4635, hsa-miR-3122, hsa-miR-449a, hsa-miR-519c-3p, hsa-miR-5008-5p, hsa-miR-377-3p, hsa-miR-661, hsa-miR-6890-3p, hsa-miR-4512, hsa-miR-5693, hsa-miR-3130-5p, hsa-miR-8485, hsa-miR-6763-5p, hsa-miR-6777-5p, hsa-miR-449b-5p, hsa-miR-1271-5p,
hsa-miR-4772-3p, hsa-miR-155-5p, hsa-miR-6889-5p, hsa-miR-939-5p, hsa-miR-4492, hsa-miR-30e-3p, hsa-miR-4756-3p, hsa-miR-1908-5p, hsa-miR-6887-3p, hsa-miR-1229-3p, hsa-miR-4482-5p, hsa-miR-548m, hsa-miR-3150a-3p, hsa-miR-30b-3p, hsa-miR-16-5p, hsa-miR-5787, hsa-miR-3689c, hsa-miR-3666, hsa-miR-423-5p, hsa-miR-6131, hsa-miR-218-5p, hsa-miR-4284, hsa-miR-31-5p, hsa-miR-6787-5p, hsa-miR-7977,
hsa-miR-6787-3p, hsa-miR-92a-3p, hsa-miR-4749-5p, hsa-miR-3913-5p, hsa-miR-1247-3p, hsa-miR-1343-5p, hsa-miR-6499-3p, hsa-let-7c-5p, hsa-miR-192-5p, hsa-miR-663a, hsa-miR-34a-5p, hsa-miR-130b-3p, hsa-miR-6813-5p, hsa-miR-383-3p, hsa-miR-98-5p, hsa-miR-301b-3p, hsa-miR-3529-3p, hsa-miR-1912-3p, hsa-miR-1304-3p, hsa-miR-4755-3p, hsa-miR-3187-5p, hsa-miR-6744-3p, hsa-miR-148b-3p, hsa-miR-649, hsa-miR-4667-5p,
hsa-miR-3065-3p, hsa-miR-4537, hsa-miR-6840-3p, hsa-miR-5001-5p, hsa-miR-6877-5p, hsa-miR-4742-3p, hsa-miR-3065-5p, hsa-miR-4700-5p, hsa-miR-6516-5p, hsa-miR-412-3p, hsa-miR-4480, hsa-miR-30c-2-3p, hsa-miR-183-5p, hsa-let-7a-5p, hsa-miR-3922-3p, hsa-miR-30c-1-3p, hsa-miR-124-3p, hsa-miR-6788-5p, hsa-miR-30d-3p, hsa-miR-4505, hsa-miR-4787-5p, hsa-miR-3907, hsa-miR-17-3p, hsa-miR-484, hsa-miR-519b-3p,
hsa-miR-551b-5p, hsa-miR-211-5p, hsa-miR-301a-3p, hsa-miR-320a-3p, hsa-miR-96-3p, hsa-miR-423-3p, hsa-miR-205-5p, hsa-miR-8089, hsa-miR-4498, hsa-miR-4706, hsa-miR-9-5p, hsa-miR-4757-5p, hsa-miR-3612, hsa-miR-450a-1-3p, hsa-miR-24-3p, hsa-miR-6085, hsa-miR-519a-3p, hsa-miR-222-5p, hsa-miR-3176, hsa-miR-3689b-3p, hsa-miR-762, hsa-miR-6883-5p, hsa-miR-6860, hsa-miR-561-5p, hsa-miR-6825-5p,
hsa-miR-128-3p, hsa-miR-185-3p, hsa-miR-887-5p, hsa-miR-148a-3p, hsa-miR-564, hsa-miR-6089, hsa-miR-1236-3p, hsa-miR-6780a-5p, hsa-miR-572, hsa-miR-338-3p, hsa-miR-330-5p, hsa-miR-3617-5p, hsa-miR-455-3p, hsa-miR-6858-5p, hsa-miR-665, hsa-miR-641, hsa-miR-4680-5p, hsa-miR-6736-3p, hsa-miR-7106-5p, hsa-miR-6511a-5p, hsa-miR-4731-5p, hsa-miR-5186, hsa-miR-26a-5p, hsa-miR-4695-3p, hsa-miR-545-5p,
hsa-miR-30a-5p, hsa-miR-650, hsa-miR-6715a-3p, hsa-miR-1910-3p, hsa-miR-7158-3p, hsa-miR-3663-5p, hsa-miR-2682-3p, hsa-miR-6779-5p, hsa-miR-130a-3p, hsa-miR-106a-3p, hsa-miR-6872-3p, hsa-miR-4252, hsa-miR-3184-5p, hsa-miR-2681-3p, hsa-miR-342-3p, hsa-miR-3116, hsa-miR-454-3p, hsa-miR-26b-5p, hsa-miR-335-5p, hsa-miR-4667-3p, hsa-miR-6728-3p, hsa-miR-657, hsa-miR-744-5p, hsa-miR-6807-5p, hsa-miR-3146,
hsa-miR-6878-3p, hsa-miR-2276-3p, hsa-miR-378a-5p, hsa-miR-30c-5p, hsa-miR-1295b-5p, hsa-miR-612, hsa-miR-1827, hsa-miR-204-5p, hsa-miR-6781-3p, hsa-miR-4295, hsa-miR-192-3p, hsa-miR-1324, hsa-miR-5694, hsa-miR-765, hsa-miR-6799-5p, hsa-miR-203b-3p, hsa-miR-6513-5p, hsa-miR-615-3p, hsa-miR-30a-3p, hsa-miR-486-3p, hsa-miR-149-3p, hsa-miR-1178-5p, hsa-miR-6785-5p, hsa-miR-6715b-3p, hsa-miR-1-5p,
hsa-miR-877-3p, hsa-miR-6846-3p, hsa-miR-3689a-3p, hsa-miR-1285-3p, hsa-miR-7-5p, hsa-miR-152-3p, hsa-miR-6895-5p, hsa-miR-34c-5p, hsa-miR-136-5p, hsa-miR-199a-5p, hsa-miR-4728-5p

microRNA set: Virion - Herpesvirus
